Organism: Danio rerio
Source: FishEnrichr library GO Biological Process GeneRIF Predicted zscore
Set type: genes predicted for the term from their co-expression with genes already linked to it

Genes (84):
agt ak2 aldh1l1 aldh7a1 angptl3 apoa4b.1 apoba atoh1a bmp2a cat cd36 cdo1 cldn15lb cnpy1 cyp1a cyp27b1 cyp3a65 dio1 dio2 dlst eepd1 egr2b eif3ha elovl2 esr2b
ezra f10 fabp1b.1 fabp2 fabp6 fgf10a fgf10b fgf19 foxa2 foxa3 fscn2b fxyd3 gamt gcgra gfi1aa ghrl gpx4a hamp hint2 hsd17b4 igf1 igfbp1a igfbp2a ihha kcng4b
leg1.1 leg1.2 mboat4 met mif mnx1 myo1b nme2b.1 osbpl2b otol1a park7 pcsk5a pgk1 pgrmc1 pllp rbm24a rbp4 rgs4 rpl22l1 rpl5a s100s sdc2 shbg sigirr slc16a7
slc17a8 slco1d1 sod1 tfa tfr2 tm4sf4 tm4sf5 uqcrb ush1c

Gene set: cell volume homeostasis (GO:0006884)
